BL3106 (APC)
Homo sapiens, Harmonizome dataset NURSA Protein Complexes

Set type: protein complex
Association: protein-protein complex associations by identification of protein in complex recovered using IP-MS
Measurement: protein complex by immuno-precipitation followed by mass spectrometry

Genes (313):
HNRNPF, DSG1, MYO18A, RBMXL1, RPL10, USP39, BAZ1B, HSPA1B, ACTN4, RCOR1, CNOT1, ZKSCAN1, RPS3, MLX, RACGAP1, DDX46, RRBP1, NPM1, DNAJA1, SEPTIN7, XRCC5, DHX15, PDS5A, SRP14, UBA1,
HNRNPA3, C4A, CDKN2D, EIF6, FIP1L1, FNBP1, NUP153, ACTC1, SYNCRIP, ABCA7, SNRPB2, ZNF148, RPS15A, HSPB1, RPLP2, HRNR, H1-10, NDRG1, EEF1E1, CSNK2A2, SRRT, JUP, RPL5, RAVER1, EIF4A1,
EXOSC8, U2AF2, HNRNPAB, CLASP2, WDR36, MLXIP, RBM10, MARS1, MSH6, RPL7, KIF5C, HNRNPL, RPS4Y1, RPS27A, CTNNB1, SEPTIN9, RFC4, GTF3C5, NUP107, ELOB, CBX8, CKAP5, EXOSC10, GAPDH, CSTA,
DDB1, NSUN2, YBX1, MRE11, RUVBL2, ALYREF, GTF3C4, OXSR1, EPRS1, RFC2, MAP7, ZNF532, POLDIP3, HSPA8, RPS25, WDR81, COPA, TUBB4B, ARHGEF2, HSP90AB1, DDX21, RBM39, ABCF1, NUCLEOLIN, EEF1A2,
RPRD2, CNN2, RPL12, PSMB3, EIF4A3, ARHGAP17, RPL18, RPL23A, SFPQ, PIP, SEPTIN2, TCOF1, RPL8, TPM3, MTA2, DKC1, ANP32A, RBM25, GCN1, RFC5, COIL, DSP, YWHAB, H2BC10, KPNB1,
NIBAN2, STAT3, ZNF687, TUBA1B, AIMP1, RPL24, QARS, RPLP1, EIF3L, CCT4, CCT8, KHDRBS1, MYL6, WDR91, RPL14, YWHAG, NOP56, MYL9, CCT6A, H2AC8, U2AF1, POLR1G, HNRNPR, SMARCA4, ARID2,
CTNNA1, USP10, RPS7, ATXN10, GATAD2A, NUMA1, TRIP13, RPL21, ELOC, MAGED2, KIFC1, MYH9, PRPF40A, NFAT5, OXCT1, PSMC6, MSN, TOP1, ESYT2, TUBB, RPS3A, NSUN7, TAB1, NHP2, TUBB3,
EIF4A2, RPS2, HSPA5, S100A9, ESYT1, GDA, PCNA, TARDBP, RPS13, CALCOCO1, RPL9, ILF2, HDLBP, DDX5, TUBA4A, ELOA, MATR3, RPS24, RARS1, HNRNPU, TMPO, FASN, CDK12, DDX17, CDK9,
SF3B3, IARS1, GTF2I, CRBN, MAP3K7, GTF3C1, CCT7, RPS28, YLPM1, ACTA1, SMARCC2, PTBP1, PDCD6IP, RPL3, DDX3X, CAD, TOP2A, WDR82, RUVBL1, RPS18, HSPA6, DNM2, PCMTD2, PUF60, DDX3Y,
RAB11FIP1, ZMYND8, RPL17P39, TOP2B, KARS1, HNRNPH2, RFC3, APC, EIF2S1, INTS1, VIM, DRG1, NAT10, DHX9, PCBP1, DARS1, ASS1, STRN, TUBA3E, PARP1, MRPL39, NACA, SNX13, RPLP0, HDAC1,
DDX52, PCMTD1, ERC1, RPL4, FEN1, IQGAP1, B4GALT4, TRIM21, PCBP2, RPS4X, TBL3, AXIN1, HSP90AA1, EIF4E2, AMER1, GLYR1, RPL11, ZFP91, MYO1F, RPL7A, CHD4, HNRNPK, EEF1A1, RPL6, HDAC2,
PSME3, H1-1, HCFC1, FYTTD1, ACTB, ILF3, G3BP1, CCT5, RPL29, INTS3, PCMT1, SLTM, HNRNPA1, AGAP2, HSPD1, RANGAP1, SSBP3, RFC1, KIF23, LARS1, RPS17, TAB2, TRIM28, HNRNPM, XRCC6,
YWHAE, TKT, LMNA, DCD, PRPF8, AIMP2, AHDC1, KDM1A, HMGA1, DDX39A, KIF20B, ZNF592, RPS8
